Organism: Arabidopsis thaliana
Source: Gene Ontology annotations
Aspect: cellular component
Evidence codes: EXP inferred from experiment; IBA biological aspect of ancestor; IDA direct assay; IEA electronic annotation; ISS sequence or structural similarity; NAS non-traceable author statement

Genes annotated directly (37):
- CLUB (CLUB): located in, NAS PMID:21689172; IEA
- AT4G09640 (magnesium transporter, putative (DUF803)): located in, IEA; ISS PMID:17166836
- AT1G71900 (magnesium transporter, putative (DUF803)): located in, IEA; ISS PMID:17166836
- AT5G11960 (magnesium transporter, putative (DUF803)): located in, IEA; ISS PMID:17166836
- AT3G22180 (DHHC-type zinc finger family protein): located in, IDA PMID:38315835
- AT2G38410 (ENTH/VHS/GAT family protein): is active in, IBA | located in, IDA PMID:24316203
- AT3G15380 (Plasma-membrane choline transporter family protein): colocalizes with, IDA PMID:27743414
- ELC (Ubiquitin-conjugating enzyme/RWD-like protein): located in, IDA PMID:17090720; IEA
- AT1G69420 (DHHC-type zinc finger family protein): located in, IDA PMID:38315835
- ATMIN7 (HOPM interactor 7): located in, IDA PMID:19230664; IDA PMID:23737757
- ATL63 (TOXICOS EN LEVADURA 63): located in, IDA PMID:25704231
- GH9A1 (glycosyl hydrolase 9A1): located in, IDA PMID:16284310
- AT4G15080 (DHHC-type zinc finger family protein): located in, IDA PMID:38315835
- AT1G34470 (magnesium transporter, putative (DUF803)): located in, IEA; ISS PMID:17166836
- IRT1 (iron-regulated transporter 1): located in, EXP PMID:21628566; EXP PMID:24843126; IEA
- SHR (GRAS family transcription factor): located in, EXP PMID:25124761; IEA
- AT3G23870 (magnesium transporter NIPA (DUF803)): located in, IEA; ISS PMID:17166836
- ARA7 (Ras-related small GTP-binding family protein): located in, IDA PMID:11532937
- AT3G26670 (magnesium transporter, putative (DUF803)): located in, IEA; ISS PMID:17166836
- KEG (protein kinases;ubiquitin-protein ligase): is active in, IBA | located in, IDA PMID:21343429; IDA PMID:23192225; IEA
- AT4G38730 (magnesium transporter, putative (DUF803)): located in, IEA; ISS PMID:17166836
- AT4G29850 (transmembrane protein (DUF872)): located in, IEA
- EDR1 (Protein kinase superfamily protein): located in, IDA PMID:21343429; IEA
- AT5G04920 (EAP30/Vps36 family protein): located in, IDA PMID:27879389
- AT5G41950 (Tetratricopeptide repeat (TPR)-like superfamily protein): located in, IDA PMID:26941089; IEA
- AT3G60800 (DHHC-type zinc finger family protein): located in, IDA PMID:26842807
- MOB1-like (Mob1/phocein family protein): located in, IDA PMID:26685188
- AT4G13800 (magnesium transporter NIPA (DUF803)): located in, IEA; ISS PMID:17166836
- ARA6 (Ras-related small GTP-binding family protein): located in, IDA PMID:11532937; IDA PMID:18179725
- ARF1A1C (Ras-related small GTP-binding family protein): located in, IDA PMID:24369434; IEA
- TRS120 (TRS120): located in, IDA PMID:24443495; IEA
- AT2G21120 (magnesium transporter, putative (DUF803)): located in, IEA; ISS PMID:17166836
- VPS45 (vacuolar protein sorting 45): located in, IDA PMID:23737757; IEA
- AT3G60860 (SEC7-like guanine nucleotide exchange family protein): colocalizes with, IDA PMID:29016942
- SIK1 (Protein kinase superfamily protein): located in, IDA PMID:26685188; IEA
- AT5G01760 (ENTH/VHS/GAT family protein): is active in, IBA
- AT5G18525 (protein serine/threonine kinase): is active in, IBA

Further genes annotated to more specific terms (13):
- AT1G09330 (golgi apparatus membrane protein-like protein ECHIDNA protein)
- RABA4B (RAB GTPase homolog A4B)
- AT4G30240 (Syntaxin/t-SNARE family protein)
- VAMP721 (vesicle-associated membrane protein 721)
- VTI13 (vesicle transport V-snare 13)
- VAMP725 (vesicle-associated membrane protein 725)
- VAMP724 (vesicle-associated membrane protein 724)
- HAP13 (Clathrin adaptor complexes medium subunit family protein)
- VAMP726 (vesicle-associated membrane protein 726)
- AT5G03345 (membrane magnesium transporter-like protein)
- SAR1
- RABA1d (RAB GTPase homolog A1D)
- VAMP727 (vesicle-associated membrane protein 727)

GO term: early endosome
A membrane-bounded organelle that receives incoming material from primary endocytic vesicles that have been generated by clathrin-dependent and clathrin-independent endocytosis; vesicles fuse with the early endosome to deliver cargo for sorting into recycling or degradation pathways.
Identifier: GO:0005769
Parent terms: is a endosome
Child terms with annotated genes: early endosome membrane (18)
